# positive regulation of viral life cycle

Organism: Bos taurus
Source: Gene Ontology annotations
Aspect: biological process
Evidence codes: IEA electronic annotation

Any process that activates or increases the frequency, rate or extent of viral life cycle.

Genes annotated directly (3):
- CLEC4G (C-type lectin domain family 4 member G): involved in, IEA
- TYRO3 (TYRO3 protein tyrosine kinase): involved in, IEA
- KPNA2 (karyopherin subunit alpha 2): involved in, IEA

Further genes annotated to more specific terms (7):
- TRIM11 (tripartite motif containing 11)
- VPS37B (VPS37B subunit of ESCRT-I)
- LOC786363 (tumor susceptibility gene 101 protein)
- P4HB (prolyl 4-hydroxylase subunit beta)
- VPS4A (vacuolar protein sorting 4 homolog A)
- SMPD1 (sphingomyelin phosphodiesterase 1)
- TRIM17 (tripartite motif containing 17)

Identifier: GO:1903902
Synonyms: up regulation of viral life cycle; up-regulation of viral life cycle; upregulation of viral life cycle
Parent terms: is a positive regulation of viral process; is a regulation of viral life cycle
Regulates: positively regulates viral life cycle
Child terms with annotated genes: positive regulation of viral entry into host cell (4); positive regulation of viral budding via host ESCRT complex (3)
